# Seckel syndrome 10

Organism: Saccharomyces cerevisiae S288C
Source: Alliance of Genome Resources disease annotations
Evidence codes: IEA electronic annotation

A Seckel syndrome that has material basis in compound heterozygous mutation in the NSMCE2 gene on chromosome 8q24.

Associated genes (1):
- MMS21 (SUMO ligase MMS21): implicated via orthology, IEA based on NSMCE2 (Hsa)

Identifier: DOID:0070008
Synonyms: NSMCE2-RELATED CONDITION; SCKL10
Parent terms: is a Seckel syndrome
